Transcription factor: LHX2 (LIM homeobox 2)
Species: Homo sapiens
Database: ChEA3 tissue library, hematopoietic
Content: genes co-expressed with the factor in samples of this tissue

Co-expressed genes (300):
RPSAP70, OTX2, SOX14, LLFOS-48D6.2, EFNB3, KIF1A, C2CD4C, SOX2, DUSP9, EMILIN3, NKX6-1, EEF1A2, HOXC13, GPAT2, POU5F1, COL2A1, GPC3, RP11-443I9.1, NKX2-2, HELT, PALM3, GBX1, C4orf51, MSX2P1, MTARC1,
KCNS3, OR7D1P, DCLK1, F10, BP-2168N6.1, RP11-162O12.1, PRYP4, TPM3P3, RP11-735A19.3, TPD52L3, RP11-570J4.2, RP3-425C14.7, VN1R7P, RP11-480G7.3, OR11G1P, MAGEA11, OR5W1P, RP3-358H7.1, CTC-461H2.2, RP11-77K12.7, PEG10, LONRF2P1, OR4A42P, CHCHD2P7, RP11-626I20.2,
TOMM22P4, SOX21, HNRNPA1P16, OR5D17P, RP11-290L1.7, RP11-29O6.2, OR4A5, SMIM10L2A, RP11-66N5.2, RP11-131J4.12, CICP20, CTD-2651B20.2, GABRA5, OR4A10P, SSX9P, RP11-322D14.1, RPL36AP35, SYPL2, SSX2, PRYP3, CAMSAP3, SSX6P, RP11-359I18.1, RP11-141P6.1, JAGN1,
SKOR2, RPS4XP9, HSPB1P2, ART5, RP11-709P2.1, OR4A41P, GPRC5B, UBTFL1, EPS15P1, LINGO1, GSTM3P1, FA2H, TMEM59L, CICP27, HOXD13, C1QL4, CBX1P5, GPC4, RP11-380D15.2, ENPP7P12, ASB17, OFD1P11Y, CCNO, HTR3D, ACTBP12,
ARHGAP11A, RP11-344H11.5, NDUFA8P1, RP11-746P2.3, VAX2, OR4A1P, PTPRU, RP11-77G22.2, CNN2P12, GOLGA2P7, CTD-2014B16.1, BBOX1, SMLR1, GPAT3, ELOVL2, GPR162, SLC30A3, PRIMA1, CTD-2302E22.1, RP11-343B22.2, CTB-78O21.1, KLHL40, RP11-144G6.13, TMEM150C, OR8K5,
RP11-510I6.2, CDK5RAP3, IGHVII-51-2, OR7E86P, NALF2, MTCYBP2, SYCE2, SHISA3, SH2D5, TRIM74, RP11-178C3.8, AC069154.4, SALL3, RPSAP50, FAM131C, RP11-414H17.2, RP11-548K12.12, HSP90B3P, APOOP2, ZFP57, ZNF34, NPTX1, DPYSL5, VWA1, TOPAZ1,
NCAPG, RP11-1319K7.1, RP11-195E2.2, ERHP2, SMTNL2, TENT4A, RPSAP7, CTB-179I1.1, KCNJ4, SOWAHA, FAT1P1, RP5-854E16.2, FEZF1, CYP51A1P1, CTD-2033D24.2, MTCO1P24, RP1-276J11.2, SSX2B, AGGF1P4, FBXW7, DHRS11, MB21D2, COX5AP2, CTDSP1, OR4A40P,
SLC7A3, DAZL, CTD-2089O24.2, RP11-156F23.2, GNG13, ISM2, RP11-472G23.3, C1QL1, RP11-2G17.1, AL031601.5, KCNB2, SHB, TMEM54, RP11-646I19.1, RP11-312A15.3, SPINK9, ZNF692, POLD4, CRX, RP11-713C19.1, OR4A45P, RPL4, SEPTIN10P1, RP11-566K19.12, AC108925.1,
UGT2B26P, TSEN54, AC004813.1, RP11-340I6.4, FAM20A, UCHL1, AC027682.1, HSPE1P6, EFNA2, CBS, RPSAP10, REXO4, BRSK2, RPRM, P4HTM, RANP1, SYDE1, RIBC2, HOXD12, MXRA5Y, KISS1R, TUBB2B, RNF187, MTA3, MYO10,
DLX5, ZNF736P2Y, RP4-809F18.1, PIGFP1, UBR1, KRT18P66, MSX2, CDCA7, SLC26A10P, PDCD5P2, ALKAL1, MPP2, ERBB3, CCDC126, HS6ST2, CD276, C4BPB, RP11-927P21.5, SHBG, HOXA13, PLAAT1, SLC13A5, AC015922.5, NOS2P3, CTD-2312P21.1,
SAPCD2, ABHD12B, TNIP3, SNX3, SAMD11, CRYBB3, RPL12P2, ZBTB49, RP11-220D10.1, LGI2, AIMP1P1, BTBD10P1, RP11-480G3.1, ELOCP23, ISLR2, CBR3, MTMR8, KLRG2, AC007559.1, COL26A1, CTD-2509G16.3, RP11-754I20.3, SYT6, OR7E122P, MED28P8,
RP1-22N22.1, FBLN5, MDK, YBX1P10, KCNK2, TUBAP1, OR5B17, METTL23, RPS15AP40, LINC03052, RP11-736G13.2, RP11-432M8.6, RP11-293B7.1, SLC25A15P2, GS1-44D20.1, STH, RP11-182J1.11, SLC22A31, RP11-531F16.3, SCARF2, HOXC11, ASRGL1, AC008268.2, AC007325.2, WSCD1
